LIN54 (lin-54 DREAM MuvB core complex component)
Homo sapiens, ChIP-Atlas target genes

Method: ChIP-seq peaks within 1 kb of the transcription start site, averaged over public experiments; at most 1,000 genes are listed

Genes ranked by mean peak score (1000):
MOSPD2, FANCB, CEP135, RFC5, SAC3D1, ALG10, VRK1, EXOC4, CASP8AP2, RBM28, AKAP11, ERI1, NUDT1, MRM2, MIS18A, ZNF138, RPS20, ERCC6L, ADSS2, CENPI, C12orf75, PPP2R3B, MCOLN1, HMGB1, HMGB3,
ARID3B, KRR1, DIP2A, MND1, MNS1, GINS4, EIF3F, GINS2, ZNF530, NUP133, PPIH, CYCS, THOC3, EDC3, PXMP2, POLE, NUP107, MMS22L, RPS13, RAD54L, ZNF714, GPSM2, ALG10B, SKA1, STARD6,
C18orf54, C5orf34, ZWINT, KDM4D, CWC15, CCDC15, CCDC34, CEP128, SLF1, KIAA0825, CCDC77, CHAMP1, PDZD11, KIF4A, CWF19L1, GGH, TIPIN, PEX19, L3MBTL2, TP53BP1, POLN, HAUS3, AARS2, INIP, ZFYVE21,
XRCC3, NET1, THAP10, LRRC49, RARS2, ORC3, LSM5, CHCHD2, C1orf159, RDM1, MCM10, TIMELESS, FIGNL1, PPWD1, CENPK, ESPL1, XRCC2, IQGAP3, TTK, MAP3K7, FZR1, INTS12, GSTCD, KBTBD6, SHQ1,
ZNF724, KIF23, SPDL1, ZFPL1, CDCA5, RRM1, METTL2B, DMTF1, RAD54B, NEIL3, PEX3, ADAT2, C10orf88, RFC4, KIF14, ITGB3BP, EFCAB7, RAD18, RBSN, POLD1, NAP1L4, CENPC, C2CD4A, PCLAF, ATR,
KNSTRN, RFC3, LTN1, UBE2T, IPO11, ANAPC11, ALYREF, AHCTF1, RSRC1, SNIP1, CENPW, NUP42, DDX10, EXOSC6, VPS29, RAD9B, ZNF682, METTL18, FIRRM, NSUN6, ZNF680, SLC25A14, DSCC1, TIMM10, PBK,
POLD3, DGCR8, CEP55, CKAP5, SASS6, HNRNPAB, TMEM126B, DLG2, UCHL5, RO60, CENPH, CDC23, ZNF107, ODF2, RFC2, NUMA1, LRTOMT, TRAIP, RTKN2, DNA2, THOC2, PABIR3, PABIR2, SLC35A3, COQ2,
TPRKB, METTL2A, NEDD1, PHF1, LOC100287896, LIPT2, WDHD1, SOCS4, SCLT1, C4orf33, PIGK, IFI27L1, DDX24, CEP295, FAAP24, CEP89, CEP152, FRG1, RPS16, TEX14, RAD51C, TCERG1, CCDC146, BLM, MYO9B,
HAUS8, MYBL1, DBF4B, CFAP43, UBE2F, PRCP, DDIAS, LLPH, PIAS1, KIF2C, RAD9A, FIGN, SHMT1, CCDC14, NCAPH2, LMF2, ZNF66, ZDHHC12, FLAD1, POLQ, STAT1, RAD21, FANCL, HAUS5, CLSPN,
ZNF684, RECQL, LOC112694756, GOLT1B, MTF2, FANCD2, CCNB2, PGRMC2, UBL7, SAXO6, NUF2, IER5, AKR1B1, TEDC2, TUBGCP5, DCLRE1B, AP4B1, PTTG1, MED30, VPS26B, NCAPD3, ING3, CEP131, DEPDC1, DIAPH3,
RFC1, RNASEH2A, NUDCD1, CCDC138, TRMT6, MMUT, MCM8, CENPQ, ZAR1L, BRCA2, ZNF430, ACAD9, POC5, CDK5RAP1, SMC2, CDK1, AKIRIN2, WDR53, FBXO45, CDIN1, MTRF1L, KNTC1, ATAD5, TBC1D31, HAUS6,
RACGAP1, ZBED11, GORASP2, TPRA1, TOPBP1, TF, MCM2, FANCI, WBP11, C12orf60, XRCC4, TMEM167A, SNRNP25, POLR3K, RGS3, NUP35, RPL27, CCDC150, PARPBP, NUP37, PLAA, IFT74, TROAP, FOXN2, ADAT1,
TRMT61B, COX8A, KIAA1586, PFKFB3, RCCD1, ALG8, RTTN, PDIA4, ZNF331, MTAP, GAS2L3, GINS3, ZNF90, ZNF473, VRK3, TIAL1, SPC25, PPID, PRIM2, E2F8, TRMT2A, RANBP1, XPC, LSM3, ICA1L,
PLGRKT, UBE3D, SRSF11, LRRC40, PSMG2, CEP76, ZNF273, NEMP1, TNKS, LSM8, FAM24B, TERF1, KLHL12, RNF26, ING2, CC2D1A, BRME1, PPIL4, NOLC1, EXO1, CENPE, STAG1, FAM222A, ZNF256, SPAG5,
GTSE1, OSGEPL1, PSMC3IP, CENPS-CORT, CENPS, SPC24, FDXR, NUDT15, ZNF232, STRADA, PNPLA8, IKBIP, APAF1, ASPM, DLGAP5, DZIP3, CIP2A, TRIP13, BRD9, IER5L, CDKN3, HMX2, TSN, EXOSC9, ARHGEF39,
ZNF85, TTF2, GMPPB, CCNB1, PSMC3, POLA1, RAD51AP1, FERRY3, E2F7, CIT, CTSV, MRPL27, EME1, RMI2, FANCC, GPHN, BRIP1, SGO1, MCM6, KIF15, KIAA1143, HASPIN, UBALD2, FBXL20, PPIG,
AATF, SP4, ZNF92, ZNF501, UBE2S, CDC25A, CENPF, HSCB, CHEK2, BUB1B, CKAP2, CCM2, PC, ZW10, SMC3, SRPRA, MRPL37, ING5, CYB5R5, JPT1, ZNF443, CCNA2, CHEK1, DCLRE1C, CNPY3,
ANP32E, SFPQ, TTC32, TMED5, CCDC18, C19orf48P, LOC101927572, ALKBH6, H2AZ1, SMPD4, MZT2B, KATNA1, UBP1, C2orf69, SAP30BP, RECQL5, TCF19, CCHCR1, SUV39H1, UGGT1, CEP192, MKI67, FBXO8, CEP44, PCNA,
CDS2, SAAL1, CDC20, PRKDC, MCM4, CCDC28A, NPHP1, LIN9, MALT1, SNRPB, COPS8, SLBP, PTPDC1, DCK, PARP2, RPA2, SIRT1, AEN, FANCA, HINT3, HROB, GATAD2A, RAB5IF, DDX21, ZNF888,
PSMD14, NFATC2IP, OBI1, METTL15, KIF18A, SGO2, DHRS7B, TXNDC16, POP7, GPR137C, GINS1, TICRR, TAF11, NCAPG, ANKS1A, RUNDC3B, MTBP, MRPL13, ZNF451, ZNF799, ASH2L, H4C3, PLK4, TOP1, ATAD3B,
LRP2BP, ANKRD37, LMO4, ALDH16A1, TIMM23, PGP, SARNP, ORMDL2, ECT2, OPA1, GPN3, FAM216A, FAM185A, SKA3, SHCBP1, MRPL57, FBXO43, MAD2L1, SRBD1, CKS2, ZSWIM9, LIG1, RBM42, INCENP, C7orf57,
ZNF300, SNRPC, AAAS, SART3, ISCU, C9orf40, BUB1, ZNF43, MCM5, MZT2A, MELK, DSN1, CWF19L2, CCNG2, TRIM37, ORC2, H2AZ2, NDC80, METTL4, ZIK1, SETD5, RPGRIP1L, FTO, ARHGAP19, CUL3,
SSR3, PPP2R5E, MTFR2, FANCG, ATAD3A, ABCB6, NOL8, CENPP, TK1, HMBS, AKTIP, NEK2, MAMSTR, AURKB, PRC1, UACA, PALB2, DCTN5, CMSS1, KNL1, RANGAP1, ZNF441, STIL, MXD3, FAF1,
BIRC5, NUP205, JPT2, VTA1, RNASEH2C, NMBR, HLTF, BUB3, ATRIP, RPS29, LRR1, YWHAQ, STX18, AGPAT5, KHSRP, EIF2AK3, FANCM, PROSER3, HSPB6, NUDT2, KIF24, FAM110A, VAPB, ZNF41, DNAJC9,
YEATS4, NCAPH, TMEM209, ZNF283, ZNF563, MIS18BP1, LSM4, TMEM258, FEN1, DARS2, CENPL, PRKCSH, ODAD3, FBXO48, APLF, DEPDC1B, RAB11FIP5, CDKN2D, ZGRF1, LARP7, KIF18B, LMCD1, ZNF823, RHEBL1, POC1A,
MIS12, DERL2, UCP2, WNK1, RETSAT, NOP58, NPAS4, CDCA7, DDX18, RAD51, INKA2, DDX20, EMSY, DDX39A, MZT1, BORA, LAS1L, HSP90B1, SRRT, GLO1, MARCHF3, VKORC1, DHX8, SUZ12, H2AX,
SMC6, GEN1, PRPF38A, ORC1, GID8, DIDO1, SELENOK, METTL3, MAGOHB, CFAP20, AFG2A, NUDT6, FOXN4, RFX2, POU2F1, NABP2, LENG1, RFX1, LRRC45, CENPX, HAT1, TMEM245, PIP4P1, TMEM97, TTI1,
RPRD1B, RPAIN, PNRC2, NUP88, TLE4, MCM3, BRIX1, ZNF184, AUNIP, CDK5RAP2, MANF, YME1L1, POLE2, SFR1, MSH2, FKBP5, RALGAPA2, IPO4, PARS2, CGGBP1, C3orf38, RNF40, CFAP119, HCN3, DYNLT2,
ERMARD, ZNF268, KIF20A, BRD8, HSF2, RPS6KA5, DGLUCY, STK4, UMAD1, RNF168, MVK, VCPKMT, SREK1IP1, CWC27, LOC389831, NUP93, ZWILCH, RPL4, ZNF721, PIGG, KCNAB2, FNIP1, SLC25A11, RNF167, REEP4,
MATCAP2, ANLN, MRE11, ANKRD49, MTHFD1, DDX11, TCOF1, MMP15, PIF1, SNRPD2, QPCTL, MFN2, TMEM203, NDOR1, AGFG2, TPM3, KIF2A, SYNGR4, GGCT, NUCKS1, TIMM21, RFWD3, FBXO15, UBXN11, TENT5B,
DNAH6, XRCC1, PPIL3, PINLYP, NIF3L1, NPAT, ATM, MPC1, NCAPD2, MRPL51, CDC6, MRPS11, MRPL46, BRCA1, SMC4, IFT80, METTL13, SLC3A2, RTN4, WDPCP, TYMSOS, TYMS, MDH1, HNRNPDL, ENOPH1,
UBE2C, AKAP7, ZNF100, KCTD9, XTBD1, CDCA2, LOC100421372, HSPA14, CDNF, TAF5, LONP1, CATSPERD, CBX1, TNPO2, MRTFA, SS18L2, SEC22C, E2F3, SLC30A6, NFKBID, MAP3K14, DUS3L, ACBD7, E2F2, UNG,
POLA2, WRAP53, TP53, SUMO1, C16orf95, KIF11, LCMT1, TATDN3, RASSF1, NSL1, PLPP7, SNRPA, ACTMAP, BLOC1S5, RELCH, RBMX, PIGN, KAT8, PTRHD1, CENPO, COP1, RPL9, LIAS, ZNF688, GTPBP3,
AK2, CSTF3, CDC25B, PRADC1, CCT7, EXOSC8, ARL6IP1, ALG5, CALM2, MFAP1, CDK5RAP3, SUV39H2, ZNF101, ELOC, CDC25C, CEP120, AURKAIP1, SRSF2, MFSD11, LNPK, KPNA2, DOLPP1, INTS7, DTL, LOC114841035,
FKBP2, MAZ, ZNF214, NLRP14, ZNF547, WDR62, TRAPPC2B, THAP8, NDUFS1, EEF1B2, WEE1, TCP1, MRPL18, KLHDC4, COMMD4, BAHCC1, PGAP2, NDE1, SRSF1, ZNF789, SUCLG1, RNASEH2B, HJURP, SLC25A36, SLC25A3,
ATAD2, RPP14, HTD2, PIMREG, LAP3, KBTBD8, IMMP1L, ELP4, HEATR5B, GPATCH11, XAB2, MYEF2, CTXN2, SNRNP200, ASF1B, STARD3NL, RHNO1, HMGN3, FOXM1, CLPB, AP1M1, NUP85, FAM111B, ZNG1B, XRCC5,
RANBP3, KIFC1, STOML2, CLEC16A, THYN1, ACAD8, IRF3, BCL2L12, TEDC1, TTF1, NUP214, MAPK14, SHC1, CKS1B, UHRF1, HELLS, S100A13, CHTOP, FAM76B, CEP57, TPX2, KIF22, KAT7, MTR, PLIN5,
E2F1, KAZALD1, SP1, UBR7, GON7, ANAPC15, CKAP2L, PARG, SNRPE, CENPA, SAPCD2, APOBEC3B, RPP30, CRY1, SRGAP2C, RUMY2, RBL1, PKMYT1, NFX1, SFXN5, CYB5B, ACTL6A, ZNF675, LBR, INTS4,
KMT5A, ESCO2, C22orf39, RPS7, MRM3, GLOD4, TMA16, SGTA, HAUS7, H1-2, ZNF672, IFRD2, ZCCHC3, RTEL1, CDC27, FICD, CDR2, RPN2, MROH8, CEP85, TPD52L2, DNAAF8, ANKS3, PIGA, ZNF529,
ZNF382, PRPF4, GMNN, CDC26, SART1, STIM1, ABCA7, PPOX, GTF2A1, RCL1, EMC4, PSMD7, MIIP, TMEM60, PHTF2, THAP9, SEC31A, EEF1E1, SRSF10, CHCHD3, ZC3H6, MSMO1, G2E3, RUMY3, TMEM59
